Organism: Homo sapiens
Source: ChEA3 tissue library, upper GI
Content: genes co-expressed with the factor in samples of this tissue

Co-expressed genes (300):
RP11-889L3.4, RPS24P17, SERTM1, RP11-54D18.4, ABCG4, EIF4A1P9, RPS4XP7, RPS2P55, GJC3, RPL6P8, MS4A14, USPL1, PPY, CGA, RPS18P13, TMEM121, NPY1R, RP3-468K18.5, FRG2, PDXP, PLIN2, NINJ1, NPM1P25, MRPL23, GBE1,
RPL18AP16, GAGE10, RPL21P127, MLST8, C1orf146, ZNF644, SCML1, KRT8P12, DIPK2A, RPL23AP3, UBN1, RP11-307I14.2, RP11-7G12.1, DECR2, ZNF112, ZMYM6, SPESP1, GPR158, RP11-175B9.3, ZNF691, FRA10AC1, ORMDL1, BCAS2P2, PPM1F, B4GAT1,
RP11-17M15.2, GMPPA, RPS19P3, SLC4A1APP1, RPL23AP52, LEAP2, TAB1, NARS2, PDK2, DENND10, PABPC1L, MTFR1L, PMS2P10, RP11-25I15.1, AGBL3, KRABD3, FLCN, MECR, CLK1, ASB9, PDE8B, VN1R74P, FLAD1, SDE2, THOC6,
NDUFA9P1, ANKRD30BP2, YEATS4, RPS14, AMN1, AC006011.4, PPAT, MARCHF2, CCDC106, SLC35F2, RPS18P12, RP11-485M7.1, ILKAP, CTD-2265D6.2, ST6GALNAC4P1, AL354828.1, TMEM205, MRTO4, RP4-669P10.19, CTD-2515H24.1, SMIM10, CCDC25, RAD51AP1, RP11-365D23.2, ZDHHC20P3,
RPL17P2, RP11-1152B5.1, RP11-681H10.1, CYGB, CCDC124, RP11-471J7.1, PSRC1, PPP2R5C, TCEAL4, LSM14A, FCRLA, AC005307.3, VPS35P1, TCEAL5, MRO, UBE2E3, DNAJC18, RPS4XP10, TDP2, C1QTNF5, IFNW1, NUFIP1P1, ACER1, MINDY1, TRIP6,
HERPUD2, TRIM60P18, RAC1P5, PARPBP, EXOSC1, C9orf153, KANSL3, NAXE, ARAP3, PMP22, GS1-309P15.4, HMGN1P38, CLCC1, SPDYA, ESYT3, RP11-383F6.1, ZNF415, TPP2, RPS26P4, TEFM, TAS2R64P, PRAF2, DHRS9, TIMM10, CTD-2339M3.1,
NRDC, PSMC3, ELMOD3, PGM3, EXOC1, PALM2AKAP2, C2orf15, RP11-434D2.9, LDHAP4, RAB5C, BRAP, FIZ1, KBTBD7, ABCF2, AC068724.1, TGM2, TJAP1, PYROXD2, RP11-79E3.1, CWC22, TUT7, RP11-391L3.5, RP11-462L8.2, RP11-270M14.1, PHF7,
SUMO1P4, RP5-824H1.1, CHKA, CENPF, RPS26P28, RP11-629B11.4, PHB1P18, NEDD8, RP11-390F4.2, CTC-559E9.2, RP11-234B24.5, TEX56P, IGSF8, CDK17, CEP104, KATNA1, APIP, SERBP1P3, MTMR7, HMGB3, POMK, RPS23P1, MTFMT, POLL, RPL7AP4,
IRF9, OXSM, EMID1, SEC24D, SMIM7, ZNF625-ZNF20, IFFO1, ADAMTS20, KMT5A, OSGEPL1, RTL10, C8orf88, AC009950.1, PRP4K, TBC1D3I, DIAPH3, PNO1, DQX1, IL10, ZNF491, ZNF560, TDRD1, POLI, MINDY3, TCEAL8,
RPL17P44, MOSPD1, C4orf33, ELP4, VBP1, SUB1P4, RAB2A, RP11-564A8.4, RPL5P11, LRR1, NT5C3A, AHDC1, RPSAP13, MRPS22, RPL36AP29, AC079807.1, FBLIM1, RP11-256G5.1, APOL5, KERA, DGCR6L, HOXB5, SDCCAG8, COQ9, DHRSX,
YIPF3, FOXG1, ZNF616, SCLT1, VPS29, RPL4P6, MLH1, BRCA1, CLPP, ST13P6, RP11-428L21.2, RP11-846F4.6, UNC50, COQ6, ZNF670, GAS2L3, PRSS53, NSMCE3, MINPP1, HOXB2, SUPT3H, DMRT2, CLCF1, RDH8, SCML2,
SEC23IP, RP3-375P9.2, AC027612.6, FAM110B, RP11-452G18.2, TMEM223, CCN1, ZNF25, DBF4, CRLF2, LPIN2, MTFR2, CD302, LMAN2, SBDS, PDE1A, TWIST2, RP1-228H13.2, FUZ, SLC25A24, RPLP1P13, ECE1, PFN4, WNT5A, U2AF1

Transcription factor: CENPT (centromere protein T)
